Neck Webbing
Homo sapiens, Harmonizome dataset DisGeNET Gene-Disease Associations

Link: https://www.disgenet.org/browser/0/1/0/C0221217
Set type: disease
Association: gene-disease associations curated from genetic association studies
Measurement: genetic association by data aggregation from genome-wide association and other genetic association studies

Genes (77):
GPC3, BMPER, TP53, RB1, RPS24, RAF1, PIGL, ACTG1, RPS19, SHOC2, SNRPB, A2ML1, AMER1, DNAJC21, TNNT3, CHD7, FLI1, HRAS, TAPT1, BCOR, MEOX1, COL25A1, MKS1, XYLT2, GDF6,
IGF1R, IRX5, HNRNPK, CHN1, MYH3, SEMA3E, KRAS, LMNA, MYO18B, ANKRD11, NRAS, RRAS, TNNI2, GPC4, CHRNG, NAA10, FOXC2, CDC42, SOS2, PPP1CB, NALCN, MAP2K1, SOS1, CBL, NKX2-1,
TBX2, MAP2K2, NF1, SRY, TPM2, CEP120, RASA2, GLE1, PIEZO1, KMT2A, RIT1, MRAS, BLTP1, SLC35A1, SMS, ZMPSTE24, B3GLCT, PTPN11, GDF3, BRAF, KAT6B, MAFB, AEBP1, TTN, SMC1A,
LZTR1, ACTB
